NONHSAG047292
Homo sapiens, miEAA, NPInter mature

microRNAs (16):
hsa-miR-103a-2-5p hsa-miR-16-1-3p hsa-miR-25-3p hsa-miR-27b-3p hsa-miR-3184-3p hsa-miR-33a-3p hsa-miR-33b-3p hsa-miR-363-5p hsa-miR-367-3p hsa-miR-409-5p hsa-miR-543 hsa-miR-590-3p hsa-miR-652-3p hsa-miR-874-3p hsa-miR-92a-1-5p hsa-miR-92b-3p
